Gene list: tRNA modification in the nucleus and cytosol
Species: Homo sapiens
Database: Harmonizome dataset Reactome Pathways 2024
Link: https://reactome.org/PathwayBrowser/#/R-HSA-6782315
Set type: pathway
Association: protein-pathway associations from curated pathways
Measurement: association by literature curation

Genes (43):
ADAT1, ADAT2, ADAT3, ALKBH8, CDKAL1, CTU1, CTU2, DUS2, EPRS1, FTSJ1, LAGE3, LCMT2, METTL1, NSUN2, NSUN6, OSGEP, PUS1, PUS3, PUS7, QTRT1, QTRT2, THADA, THG1L, TP53RK, TPRKB,
TRDMT1, TRIT1, TRMT1, TRMT10A, TRMT11, TRMT112, TRMT13, TRMT44, TRMT5, TRMT6, TRMT61A, TRMT9B, TYW1, TYW2, TYW3, TYW5, URM1, WDR4
